# cellular protein modification process (GO:0006464)

Organism: Danio rerio
Source: FishEnrichr library GO Biological Process 2018
Set type: genes annotated to a Gene Ontology biological process

Genes (51):
nuak1a fam20b glrx2 LOC100537407 pik3cd nuak1b dusp29 cttnbp2nla fam20cb rps6kb1b pim2 csnk1a1 nim1ka nuak2 wdr45 dclk2a LOC100332293 nrbp2a sik1 fam20a wnk1b si:ch211-22d5 wnk1a fam20cl fam20ca
phka1b rps6ka5 pik3ca b3galt10.1 rps6ka4 b3gnt3.4 ppp4r2b gmppb dusp12 peak1 melk ppp4r2a pask cttnbp2nlb b3gnt7 alg1 alg3 pik3cg pdf ngly1 shoc2 pik3cb b3gnt9 nrbp2b rps6kb1a
aga
